Relations of Homo sapiens HOMER1 in MSigDB transcription factor motif sets, through Pathway Commons

HOMER1 has its expression controlled by NKX2-1; PAX4; SP1; STAT1; STAT2.